ETV1 (ETS variant transcription factor 1)
Homo sapiens, ChEA3 tissue library, liver

Content: genes co-expressed with the factor in samples of this tissue

Co-expressed genes (300):
RFTN2, ATP6V1G2, WFIKKN2, RXFP3, ANTXR1, FGF20, LEF1, PGM5, GAPDHP33, IRAG1, CHN1, SPRR2C, GEM, CHSY1, FOXD4, TBX5, APCDD1, PHF14, ETV5, CYP4F35P, TXLNB, COX4I2, FIBIN, RP11-207F8.1, PPP3CB,
PABPC1P9, LUZP6, IBSP, PGAM1P6, CFAP36, COL11A2, ROBO3, WNT16, CPT1C, DNAJC8P1, RP11-98D18.7, GH1, ZNF821, JAM2, RP11-31H5.1, SRR, CIMIP2B, DRC11, PCDHGA2, LRRC3B, ARHGAP1, MUCL1, DHRS4L1, CTD-2367A17.1, RP11-304F15.5,
Z95704.3, TMEM119, PHB1P5, ISM1, MEPE, RP11-1281K21.3, AC016727.3, HIC1, PLCB1, IFT54, LIX1, KLKP1, RP11-627D16.2, ANGPTL2, BBS9, RASL11B, ASPN, CASP3P1, CACNA2D1, FAM161B, CACNA1I, KIAA1755, LORICRIN, LACRT, DMP1,
NALF1, AKT3, THBS2, RP11-57B24.1, HMGN1P13, H2AZP5, COLGALT2, ELN, KRTAP6-2, CACNA1S, RP1-140J1.4, CYP4F34P, TWIST1, PACRGL, KHDRBS3, RP11-810D13.1, AC000041.10, CCDC102B, CDRT15P2, TSPAN5, TAB3P1, POM121L9P, GCSHP4, RP11-973N13.5, RP11-707O23.5,
PCSK2, TMSB4XP8, RP3-508D13.1, FBXL7, ADGRA2, ARMC9, CCN3, ATP5MGL, WWTR1, NPIPA5, ZNF2, DACT3, RP11-68I18.2, SOST, GXYLT1P2, KIF3A, MYH7B, LAMP5, RP11-157L3.11, C1QTNF7, GOT2P5, RP11-3B7.7, RP11-512F24.1, OGN, CTTNBP2,
SPRR2D, ATP5PBP5, OR2A2, RP11-618M23.1, SPOCK3, WLS, AC013403.13, ZKSCAN8P2, BBIP1, CYP4F29P, RP11-440D17.2, RP11-375A20.1, RP11-97O12.3, RPLP1P11, ZEB1, INSC, CADPS, CASS4, NLRP9, MAGI2, NR2F1, BRF2, TAS2R4, RP11-96F8.1, NEURL3,
PLPP1, AC005237.2, CHRNA1, ZNF25, HNRNPA3P6, RP11-346I3.2, BSND, NRP2, RCAN2, OR7E154P, CELF3, LAMC3, ASCL5, BGN, AC006539.6, SPRY1, SYT11, RP11-442P12.2, CIRSR, GDNF, TYW1, AJAP1, CD44, TMEFF2, IGFBP7,
RP11-374M1.9, MRAS, DDX24, KRT126P, CCDC74A, TNFRSF19, CCNQP3, RP11-384C12.1, CD8B2, NTM, OR2S2, WDR47, RPF2P1, BCL2L2, FABP7P1, RP1-267D11.1, PTX4, DHFR2, RHOJ, NTAN1P2, LAMA2, CSMD2, NKD1, BNIP3P41, CYYR1,
RP11-57C19.6, RP11-216M21.4, SULT1C4, MIOS, BMPR1AP1, SUDS3P1, TRIB2, RP5-892G5.2, PCDHGA11, CTHRC1, PLCB4, RP11-71C5.2, ARMC2, RP11-488L18.6, WBP1LP7, TMEM270, RP11-788A1.1, SETP2, C2CD2, ZNF114P1, DKK2, KLF3P1, PHF21A, SAP18P3, PRLHR,
CDH13, VSIG8, C2CD3, RAB28P1, CAB39L, AC072052.7, OR7E158P, CEP112, CCDC85A, RP11-124G5.2, PCDHB15, DNAI2, ADAMTSL1, AIMP1P1, FMN2, WIF1, CREB5, KCNK3, CPNE2, ANO4, LCA5L, SPRY4, AC098824.6, TIMP2, NXPH3,
TMEM171, METTL18, RP11-433P17.1, CH17-164J11.1, AC098831.4, KLK2, CNR1, DPY19L4, RP11-882I15.1, KLK15, FGF7, CLEC4GP1, ANGPT2, MAP6, FMNL3, PCDH19, RP1-91J24.1, RP11-374I15.1, SNRPGP9, SPRED1, TBX4, HNRNPA1P3, SFRP4, CYP51A1P3, RP4-799P18.5,
SPATA12, RP11-12A20.4, PCDHGC3, KCNIP4, ZNF587P1, TRIM44, CKMT2, NRP1, FBXO36, RP11-1016B18.1, ASTN1, TIMM8BP1, MXRA8, FLG2, USP32P2, SULF1, LRRC4C, ALX4, PCDH18, BRINP1, CTNNA2, SP7, QPCT, AC008065.1, RPS26P45
